# phosphorylase kinase complex

Organism: Sus scrofa
Source: Gene Ontology annotations
Aspect: cellular component
Evidence codes: IBA biological aspect of ancestor; IEA electronic annotation

An enzyme complex that catalyzes the phosphorylation of phosphorylase b to form phosphorylase a.

Genes annotated directly (5):
- PHKA1 (phosphorylase kinase regulatory subunit alpha 1): part of, IBA; IEA
- PHKA2 (phosphorylase kinase regulatory subunit alpha 2): part of, IBA
- PHKB (phosphorylase kinase regulatory subunit beta): part of, IBA; IEA
- PHKG1 (phosphorylase kinase catalytic subunit gamma 1): part of, IEA
- PHKG2 (phosphorylase kinase catalytic subunit gamma 2): part of, IEA; IBA

Identifier: GO:0005964
Parent terms: is a serine/threonine protein kinase complex; part of cytoplasm
